Organism: Homo sapiens
Source: Enrichr library Rare Diseases AutoRIF Gene Lists
Set type: genes associated with a disease
Resource: https://amp.pharm.mssm.edu/geneshot/

Genes (28):
- ABO (ABO, alpha 1-3-N-acetylgalactosaminyltransferase and alpha 1-3-galactosyltransferase)
- ACAD9 (acyl-CoA dehydrogenase family member 9)
- ACE (angiotensin I converting enzyme)
- ANG (angiogenin)
- ATRX (ATRX chromatin remodeler)
- BAD (BCL2 associated agonist of cell death)
- CARS1 (cysteinyl-tRNA synthetase 1)
- CBS (cystathionine beta-synthase)
- ECD (ecdysoneless cell cycle regulator)
- GAN (gigaxonin)
- GCG (glucagon)
- GPI (glucose-6-phosphate isomerase)
- HP (haptoglobin)
- IDH1 (isocitrate dehydrogenase (NADP(+)) 1)
- KY (kyphoscoliosis peptidase)
- MEIS1 (Meis homeobox 1)
- MSC (musculin)
- MYT1 (myelin transcription factor 1)
- NES (nestin)
- NPPA (natriuretic peptide A)
- NPPB (natriuretic peptide B)
- PRKN (parkin RBR E3 ubiquitin protein ligase)
- PUF60 (poly(U) binding splicing factor 60)
- SEMA6D (semaphorin 6D)
- SMS (spermine synthase)
- STEAP4 (STEAP4 metalloreductase)
- TAT (tyrosine aminotransferase)
- VEGFA (vascular endothelial growth factor A)

Gene list: Charles Bonnet syndrome
